Gene set: ZIC4
Species: Homo sapiens
Database: Harmonizome dataset JASPAR Predicted Human Transcription Factor Targets 2025
Description: Zic family member 4. This gene encodes a member of the ZIC family of C2H2-type zinc finger proteins. Members of this family are important during development, and have been associated with X-linked visceral heterotaxy and holoprosencephaly type 5. This gene is closely linked to the gene encoding zinc finger protein of the cerebellum 1, a related family member on chromosome 3. Heterozygous deletion of these linked genes is involved in Dandy-Walker malformation, which is a congenital cerebellar malformation. Multiple transcript variants have been identified for this gene. [provided by RefSeq, Dec 2009] (NCBI Entrez Gene Database, 84107)
Link: https://ncbi.nlm.nih.gov/gene/84107
Set type: transcription factor
Association: target gene-transcription factor associations predicted using known transcription factor binding site motifs
Measurement: association by computational motif search

Genes (2500):
LMNB2, KMT5B, CHD6, KRTAP5-11, DPEP3, DNMT3A, TCF3, H4C15, PNCK, VEZF1, LOC102724428, PXDN, KLHL21, SEMA6B, ZNF367, GRB10, CNKSR3, PANX2, EPB41L4B, RNPC3, CERS1, ADCY9, RPL15, SCO2, MCTP1,
FAM171A1, PIEZO1, ANKRD44, LRIG1, PLCXD1, JAG2, FAM174C, MAP3K9, ANKMY1, DOK7, SHANK3, PPP1R9B, ZNF787, TMEM271, KCTD12, AFAP1, TTLL12, POU3F1, GRID1, WNT4, ZBTB7A, RPH3AL, ELF2, FBN3, TXNDC5,
PKD1, AGPAT3, UBL4A, SUMO2, ZNF329, CT45A8, SLC25A6, FBXL16, UCKL1, SHANK1, NOTCH1, C1QTNF5, NKX6-2, SEL1L3, CREBBP, GRIK4, REPS1, BRD4, H3C13, PRR20E, MAFG, TBCD, PEAK3, SLC25A23, BEND7,
RBFOX3, GPC1, PRR18, HTR1D, KCNJ4, ZCCHC24, RBFA, MEX3D, SLC9A3, ZNF236, PGP, ADCY8, GALNT9, NFKBIA, KDELR2, PAXIP1, MPC1, FAM171A2, BEGAIN, IFFO2, B4GALNT4, H3C7, ABR, LONP1, RAPGEF1,
NR3C2, ADRA2C, TRPC3, SYDE2, NOTCH2NLB, FLRT1, ARHGAP32, PRKCA, NOL4L, DRC4, SS18L1, CEP72, HNRNPA2B1, PUSL1, CD24, RGS9BP, RASGRP2, ZFTA, CCDC85C, ANKRD13B, PPHLN1, SHOX, IQSEC2, CHRM4, POGZ,
PURG, WRN, ADCY6, ASMTL, AURKAIP1, AK8, JAK1, RRBP1, RBM15, TMEM129, SLC39A13-AS1, USP12, PMEPA1, EMILIN3, PRKCE, LGR4, UBE2Q1, CHKB, ASPNAT, TMEM54, PDZD4, GPRIN1, LONRF1, SPDYE10, NPTXR,
TMEM132B, TNFRSF4, PPP3CA, NCAPD3, ADCY5, NTN4, CELSR3, ADAP1, ARHGAP39, PRICKLE1, SH3PXD2B, WIZ, BEX2, MYO1E, TMTC4, SYT7, TALDO1, DUSP7, ZNF517, KMT2C, PITPNM2, CCNE2, NAT14, CYB561, NBPF10,
SOX7, ETF1, TUBGCP2, NCOA3, NRTN, RNASET2, SHC2, FMNL3, CHSY1, ZDHHC11B, PPP1R13B, CDH22, CORIN, SRMS, CYP27C1, SLC2A4RG, NUP210, GPR153, KIF3C, ARL4C, PBX3, EPHA8, RNF212, NLRP3, NDUFAB1,
EFNA2, CTNNAL1, AMFR, SHISA6, CASKIN1, TMEM250, UBTD2, CCNQ, CYFIP1, ATXN1, BRF1, MAP3K15, ITPK1, ENTREP2, KCNH8, CPNE7, SDC3, KHSRP, SLC43A2, SFTPA2, KLF16, MTCL2, GSAP, KCNG3, SIAH2,
DPEP2, TGIF2-RAB5IF, C1QL3, SHANK2, TBC1D9B, KANSL1, SPPL3, CCDC102A, WNT11, BCL11B, GAS7, FGFR3, PNMA3, TBC1D24, EZH2, HCN4, CBX6, NFYB, RPS6KA5, DBNDD1, PHF2, TAF5L, INPP5A, KCNH2, STKLD1,
TPPP, WASHC1, SLC12A4, SLC35D3, CSNK2A2, TMEM229A, CDK4, CRTAC1, ZBED1, DHRSX, KCNQ2, ANKS6, BEND3, IMMP2L, ADSS1, TMEM150C, PIP4K2A, MAFA, POLGARF, STK39, CBX2, AKAP17A, ZNF318, TSNARE1, LAMA1,
ZFPM1, CDYL2, CMIP, DIRAS1, STRN4, NHLRC1, SLC35B2, HMGN1, PITPNA, MACROD1, ARHGAP21, ZNF777, PTPN3, PALM2AKAP2, YAF2, NUP153, PITPNM3, DYNLT2B, OTUD7A, PLAGL1, KCNK12, SLC25A22, SLC25A37, TWIST1, PDGFA,
UNC13D, DUS1L, LY6H, GSC2, FNDC10, LHX4, ZMYND19, CKB, SLC4A7, EML5, SAP25, RALGDS, PXMP2, HDGFL3, INHBB, ING3, CELF5, TRPV4, RORA, SPPL2A, B3GAT1, ARID4B, GAB2, AGPAT2, HNRNPU,
MAP1LC3B, UBE2G1, TSEN54, WDR81, PDLIM1, SPG7, ANKRD11, MNX1, DPY19L1, NCAPH2, DIPK1B, PLEKHA7, FGFR1, ZNF511-PRAP1, KYAT1, NUBP2, DLGAP2, SLC25A1, DCAF5, ARPC4-TTLL3, NACC2, RPS6KA3, FKBP8, USP48, TMEM52,
MTA3, SH3BP4, TXNRD2, ATG4B, THAP4, FOXO6, FBXO36, SLC75A1, PURB, SLC15A4, RNF166, CTU2, DUSP8, ICA1, NYAP1, CEP43, DGKE, GNAQ, DESI2, SP3, CDK2AP1, CRLF1, PTBP3, FOXL3, NUTM2E,
UBE2N, SH3KBP1, CHST15, PSMA7, IFT25, ATP2B3, IDUA, NANOS1, NKX3-2, CDK20, HNRNPC, ADIPOR1, TSPY10, VWCE, LRRC75A, UXS1, MAPK8IP2, SYT3, USF2, NETO2, KIF21A, BRD3, STX2, NRCAM, INSYN2A,
CREB3L4, TSTD1, CDH2, TBC1D10A, TMUB1, DAGLB, ELAVL3, DONSON, KCTD7, PRSS12, ADAM12, ANO10, PIP4K2B, RAPH1, GPR108, GIT1, VSTM4, REXO1, ZMYM5, CBLN1, LARP6, SCUBE1, TAMALIN, MAP4, RGS10,
TNFRSF14, GGACT, H2AZ1, SLC25A2, GAS1, SLC12A7, FAM193A, RAB6B, KPNA1, TACR1, SMIM10L2B, EEA1, BRD10, IFNGR2, SCAF1, METRN, FARP2, RBM24, FGF3, TMEM121B, CREG2, CARS1, EPB41L2, MYO5A, RELN,
POLE, HYOU1, CSNK1G2, AUTS2, TMIE, SLC39A3, MAEL, GNG4, RFPL3, COA8, CHCHD7, NTAN1, ADAMTS8, FLT4, MYCL, SKI, ZCCHC14, UBE2M, RPS2, ZNF16, TLE4, SEMA3B, EEIG1, SSBP2, GTPBP6,
IRX1, SLC9A7, CARD10, AP3D1, ZNF598, NPW, PKP3, GFI1, JUND, PLAG1, PDS5A, MYO5B, NHSL1, FGFR2, PWWP2B, CCDC40, GNG12, HELZ, USP32, RRAGD, HSF5, SLC4A11, PRRT4, LOC102724560, PACSIN2,
NMT2, TRAM1, RANBP9, NPIPA2, B4GALT6, ENTPD8, PITX3, LPAR1, RGPD6, MAP4K3, TMEM158, AFAP1L2, MADCAM1, CCDC92B, USF3, PTK7, TPGS1, SCAF4, CCDC88C, HSPG2, MAP3K10, FBXL17, FSTL3, GATD1, KCNQ3,
UQCC5, TIGD5, PLPPR3, GABBR2, ABCC4, NGB, DACT3, CAMK2G, UPP2, TMEM59L, PLA2R1, RCOR1, PTPRN2, DEXI, SLC9D1, SH3GL1, EGFL7, LARP4B, PLXNB2, ADAMTS16, PPP2R3B, ABCA2, INTS12, LRFN1, TESC,
SOWAHB, DCHS1, PHACTR3, PYGB, PEAK1, HDAC4, GALNT10, RASGEF1C, FCHSD2, TXNL4A, CT45A7, UNC5A, MTA2, ABCD1, CD99, RICTOR, KMT2B, PPM1M, TOX3, LMF1, PPDPF, DYRK1B, TRAM2, ZBTB2, ABCB10,
CUEDC1, PER3, RPUSD1, NONO, CLIP1, GRIK5, IGSF9B, RGS17, FAM135B, DDTL, ATP5PD, SNTG2, PGBD5, PSME4, ACYP2, STRBP, GSG1L, GPR135, DACT2, PRDM12, TRPM4, ANKRD50, LRP8, SNAPC4, AGO2,
MZT2A, ATP6V1E2, POLK, PPP2R2D, CYS1, GNG13, NR2F6, ELAVL1, TLX2, VWA1, USP6NL, RADIL, IRF2BPL, METRNL, CAMTA2, BNC1, BRSK2, TTLL11, ASAP1, IFITM5, DOCK9, DUSP13B, VAV2, STRN3, ANKRD34B,
DNMT1, S1PR2, ACHE, SLIT3, WNT3A, KCNH3, DOCK6, CFAP99, HDAC9, SYNE3, CHN1, ADD2, DUSP4, FXR2, PHPT1, ADGRL1, DGKI, WNT10A, INSR, EZR, CYRIA, RBFOX2, R3HDM4, SLC5A8, C1QL2,
PNMA6E, TMEM41B, LCORL, RNF157, TCERG1L, ARHGEF3, KCNMA1, HOXA4, LPIN2, ABO, ILDR2, MARCKSL1, DENND1A, SMIM1, WNT6, ANKRD28, EPHA6, HES6, ARFGEF3, SLCO5A1, ABLIM2, TTC7B, SOBP, COL18A1, ADI1,
AK6, PFN3, RNF126, FGD1, ELL, PGM2L1, PNMA6A, EPB41L3, MED26, TCF24, ARL8A, DYNC1LI2, C1QL1, FSTL1, PRXL2B, GAMT, B4GAT1, SACK1H, EBF4, SMAD9, LIN9, KMT2A, PHIP, ADGRB3, SPIRE1,
CABP1, FOXA2, INSYN1, POTEF, AK3, SHE, IQSEC1, DOCK8, ZNF511, TOLLIP, SEPHS1, PITX1, ZFTRAF1, METTL24, TBC1D20, IRX4, URB2, TMEM65, LRP5, ADRA1D, DHDDS, SCT, SOX11, POLRMT, HACD1,
MFSD6L, S1PR5, ECPAS, RELA, HECTD1, COL23A1, USP27X, SFRP1, COPS9, POLR1D, RNF103-CHMP3, SURF4, SYNJ1, PARD3, ADCY7, BAZ1B, MYO10, POU6F1, KIF17, COX19, CNIH2, FADS6, NATD1, COPZ2, FEM1C,
MLEC, PARD6G, PLCD1, SLC6A9, MAPK12, NELFB, HTR7, VIPR2, KDM5B, MMP11, GOLGA8B, ABL2, GAREM1, PRR5, H1-0, NPTX2, ISYNA1, TIGD2, SHROOM1, CLSTN1, CTNND2, GCNT4, IGDCC3, ZNF316, CHST14,
CCNI, KCNB2, CCND2, BRD1, CCDC93, FAM78A, CACNA2D2, PLPP2, TTC28, EHMT2, TEAD4, ZNF703, LMNA, MEX3A, NRG3, ENO1, BARX1, ICMT, DDHD1, NCOR2, BMP8B, MRPL41, IL15RA, ELFN2, LTV1,
DCUN1D2, SFRP5, TGFA, SYN3, MLYCD, CCDC194, SCML2, MAP3K5, LRP12, OXR1, STUB1, LRRFIP1, MISP, SFMBT1, TPTEP2-CSNK1E, NOXA1, ST20-MTHFS, SOX8, TMBIM6, LRRC23, NKAIN4, ARFGAP1, VEGFB, DGAT1, SIX5,
KLF14, NOC4L, ZBTB18, KCNA3, SERPINB9, FZD9, CEBPD, CTDSP2, MKNK2, PYDC1, HNRNPA0, CLPTM1L, LAGE3, NID1, PITPNM1, ELFN1, PBRM1, LTBP3, COMMD3-BMI1, RFFL, ERFE, RILPL1, TEX28, TKTL1, XKR4,
JAZF1, ZNF319, EEF1D, SLC7A1, KRTAP10-11, COL2A1, SLC30A2, SP7, PPP4R1, KCTD1, TCEA2, ZBTB46, SUSD2, TARBP1, CLTB, LRRC42, TNFRSF18, DYNLL1, ZFR, SLCO4A1, MELTF, STX1A, GRPEL1, AKAP8, TIMCC,
NHSL3, MEMO1, HS6ST1, PELI1, RBBP7, TCFL5, HCN1, PHYKPL, HELZ2, HDDC3, CERK, XYLT1, ALPK3, SCN1B, SYNJ2, KIF13B, GNL1, RNF208, PXDC1, USP9Y, CORO2A, SORCS3, PIEZO2, TAF9, SLC17A7,
FLII, IRS1, SHB, RHOC, RBPMS, MEAF6, MCFD2, CENPVL2, MYZAP, ZXDA, TLE5, SOS2, MUC5B, LEMD2, LDB2, PRR12, CYREN, TUBGCP5, LRRC4B, LHX3, TP53I11, ANHX, GSTT2, BMPR2, MAN1A1,
C2CD4C, GSE1, FAM89A, IGFBP7, CAMK1, CSGALNACT1, JOSD1, PIP5K1C, SEMA5A, CASKIN2, PHF23, PEMT, RTN1, CLCF1, ACSL1, ASPH, GNPDA1, UBALD1, SETX, LRRK1, AEBP1, CHRFAM7A, ZBED4, HACE1, ANK1,
CMTM4, POLDIP2, VMA12, ROGDI, CDAN1, GALK1, SAMD5, TIRAP, IQANK1, CBFA2T3, TMEM86B, KCNK9, SULT4A1, GSPT1, EPHA2, MICALL2, MBOAT2, GLIS1, ZFAND2A, TIMP2, HECW2, P2RX2, PRR36, NEDD4, PSMG2,
VOPP1, SMIM29, ZDHHC20, SH3RF1, SLC26A5, L1CAM, PHF21B, TMC4, WDSUB1, LRIG3, SCGB1C2, SAP130, C2CD2, USP22, FBXL3, AK1, TFAP4, NDUFA10, LOXL4, SLC29A2, TRAPPC14, TRIM3, TMEM170B, INPP5E, LRMDA,
CT45A10, PACS1, FGF4, SLC6A4, PTGES2, CASP3, PANK1, AGRN, LILRA6, DCHS2, KRI1, MCPH1, PIKFYVE, ADA, NHERF1, PPP1R12C, DPCD, LKAAEAR1, FLOT2, PPP6R2, WIPF1, ADCYAP1R1, PDE7A, FA2H, CACNA2D3,
BAIAP2, ANKRD33B, TXNDC16, CHCHD10, KLF13, STAT3, DMTN, MCRIP1, TVP23C-CDRT4, SOX1, QTMAN, LMF2, R3HDM2, DLG5, CUL3, UBE2S, SLC52A2, CHST1, RNASEH1, KCNS2, TSNAXIP1, PRKCZ, A4GALT, CHKA, SUSD3,
CENPV, MRGBP, AP5B1, CDK9, SNAP91, LRRC4, CDHR1, CSNK1D, TAOK3, NIN, ADGRA3, APBB1, LY75-CD302, SEPTIN1, SAMD4A, FSTL4, KL, ICA1L, ZNF593, POC1B-GALNT4, FGF18, KIAA2013, KIF21B, BCL3, KCNJ11,
NKAIN2, DECR2, METAP1, ZFAND4, LPCAT1, MAP6D1, USP24, TSPAN7, RABL2A, FOXK1, LIF, SAMD1, RGL2, KLHL29, FNBP1, CACNA1H, DOK6, MIEN1, FOSL1, MIF4GD, CIAO3, EGLN3, H2AX, PRICKLE4, WWC2,
HECTD4, GRAMD2A, DAND5, IGF1R, NFATC1, BCL7B, ADAM23, LRRC41, TSEN34, SDC1, CD8B, ALS2CL, SYNRG, SALL1, ADAMTS2, ATXN2L, KANK2, IRX2, TMEM151B, FBN1, JMJD8, AIFM3, PIGP, FBRSL1, TMEM200C,
NUAK1, NOXO1, STN1, NRAS, CASTOR2, TSPAN31, F8A3, RNF216, TLCD4-RWDD3, FANCA, ID4, RAB11FIP3, PLD6, CYTH1, LUC7L, IRS2, ARC, CARD16, WNT7B, FAM13A, EFCAB14, GPRIN2, IZUMO4, C1QTNF8, FNDC11,
CLASP1, TTC31, EIF3J, DENND4B, USP28, DDX51, MN1, CUX1, TRIP10, FAM20A, PTPN21, MAP7, COL5A3, ANKRD60, BCORL1, DOCK10, MED15, RNASE12, ZNF605, CHFR, NOVA2, ERO1A, TFAP2C, SPATA2, DCXR,
TNNI2, KLF6, CTDSPL, BHLHE23, ACTL6B, MPST, TEX261, HHIP, MYO18A, CYTH3, ULBP3, SMAD7, LRRC3C, METTL27, GET4, SIK3, SLC60A1, ABHD15, POGLUT3, ZBTB39, RNF39, NKIRAS1, GINS4, TMEM47, TEX29,
TSHZ3, PPFIA2, BAMBI, AQP5, PPP1R14B, CENPM, SMIM45, HACD2, REEP5, NPIPA6, NRXN2, UNKL, L3MBTL4, ZNF362, HTR6, ARHGAP12, CTDP1, WDR1, CDC34, ZNF792, CXCL16, ZNF644, PROM1, DPYSL4, MIA3,
PTPRS, SEPSECS, ACO2, IRAK1, ARHGDIG, LAD1, CXXC1, NKX2-4, N4BP2, TLE2, AHDC1, SLC26A1, TTC7A, GREB1L, LMBR1, PABPC1, MYBPC2, APCDD1L, CDK17, ZNF395, FECH, CD63, MEGF8, HS1BP3, NXPH4,
SAMD11, CAVIN3, SMAD2, NUP50, MPP3, GOPC, PNMA6F, LMX1B, GRK5, ZNF860, GRIK3, ANO1, PRSS57, DLGAP3, ZBTB12, IL11, WIF1, IGF2R, TMEM229B, CHML, BAZ1A, NTAQ1, DBX2, CASTOR1, RASGEF1B,
TTC13, ARV1, ST8SIA6, ITGB3BP, FBXO30, KCNG1, CHPF, MAPK9, SLC41A2, PLCB3, DALRD3, GIGYF1, VGLL3, PCSK7, TNFSF4, EFS, FRMD3, NKAIN1, TMEM88, FAM181B, BTBD1, TEX22, TBC1D2B, SH2D7, PRDM10,
PTGES, CFAP46, CGREF1, KIF3A, ATP5F1D, MROH1, GSDME, SBNO1, ZNF704, SIM2, UBXN6, HEG1, MAFK, PBX2, U2AF1, TELO2, ASTN2, ATP2A3, SSTR4, ANXA11, MOXD1, E2F1, CTXN1, TMED7-TICAM2, LTB4R,
CIDEB, DOCK11, SALL3, TOM1L2, DRC3, LYNX1-SLURP2, JAKMIP1, MAGOHB, DSCAM, ATL3, SDF4, MAZ, KIF13A, PPP1R3B, HAAO, LRRC27, NR6A1, RFNG, MAGEA9B, LIN7A, ZNF768, GRK4, MXD4, PPM1H, FNIP2,
CACNB1, VPS9D1, UFSP1, NRBP2, PTTG1IP, KLF15, BOLA3, SCRT1, PROC, GMFG, NT5DC1, ARHGAP35, TMEM179B, PHLDA3, ASAP2, ZNF496, N4BP2L1, PRPSAP1, ERICH1, CCDC154, SLC24A4, PRR5-ARHGAP8, USP25, SLC22A23, SLC35E1,
BARHL1, OLFM2, YRDC, TOP2B, ETV3, LMTK1, TRIM47, FOXD2, GNG7, LAMA5, OTUD4, CCDC169-SOHLH2, KDF1, TRAPPC9, FOXO1, MRPL38, CHST8, TMEM170A, MKRN1, SPTBN1, ASAP3, ZNF436, CPSF1, ANKLE2, SAMD10,
ANK3, TYSND1, TBC1D10B, MYL11, PRPH2, SPESP1, GDF7, DIPK1A, SSH3, ISG15, LYPLA1, IDH2, PTCH1, ECI1, GPR176, BMP7, DENND2D, ETNK2, DMXL2, CCER2, CYP4V2, IRX3, EFNA5, CHTF8, DERPC,
MSANTD3-TMEFF1, B4GALT4, PSMB10, SLCO3A1, NMNAT3, LRRC37A3, COA5, PSD2, CYBC1, ATL2, FBXL13, CPT1A, LRRC32, MMP17, COMMD7, ATP7B, ADAM17, TLN1, LGI2, AGTPBP1, DYRK3, VEGFC, MLLT3, ACVR1, METTL26,
COLGALT2, NAPB, ZBTB11, CERS6, SLC66A2, CCND1, SPHKAP, LRATD2, BCL11A, VPS36, SYNDIG1L, RTL6, LATS2, CAMSAP1, NPLOC4, PYCR3, CPLX1, LRP11, FAM246A, RFLNA, GRHL1, PDXK, EEF1A2, FOXQ1, RHPN2,
TBX6, MARCHF8, LYSMD4, SPATA2L, PRSS50, FZD8, RAB40B, ZFR2, TMEM161A, NR0B1, RANBP10, ADAMTSL5, LPCAT4, EPOP, SMAGP, DDN, GPR161, FAXC, ZNF746, DMWD, LRRC38, SMARCC2, FUS, GSR, SNED1,
NCBP3, SYTL3, SOCS1, STK24, COL4A1, FAM131C, RCAN2, KIAA0930, CDC42BPG, GAL3ST3, PLEKHA2, CYB5R3, CPSF7, SDHAF2, GNPTG, MAGEL2, COX4I2, HIBCH, TTLL9, GRIN2C, ATP2B1, NT5DC3, GNA13, RSRC1, CABLES2,
ATP9A, RIPOR3, UXT, RASGRF1, MAP6, GRK1, MACO1, HMG20A, IWS1, MCOLN3, ANKRD13D, CACNG7, DLGAP4, DNMT3B, YWHAZ, TMEM237, SAMHD1, GALE, EXD3, PPP1R7, MTA1, GADD45B, MAPK3, ATP8B3, MRPL34,
GRIN3B, LGI3, SFTPC, PLXNA2, PIK3CB, CTNNBIP1, SMARCD2, ISCA1, PHC2, MIDN, TRIM33, RCC2, MANSC4, DIDO1, UCMA, CADPS, RBM38, ZNF365, OBSCN, TTC9C, HNRNPUL2, SESTD1, VASN, MYO9A, RDH11,
MED13L, ARID3A, PYGO1, LY6L, SEC14L3, TGFBRAP1, ZMYM2, PWWP2A, COPG2, CLPX, SYT2, LZTS1, ZYX, RYK, SMKR1, STAU2, DNAJC22, AK7, MYO1D, INSM2, RGS19, OPRL1, SAMD14, DAGLA, CERT1,
DNAH5, ANKRD27, ZNF541, ZC3H12A, CAPN5, PDIA2, HOMER2, ADAM11, CPEB2, KCNH4, SHISA2, GDF11, PIK3R1, GDNF, SLC7A14, CDC42EP5, ABHD3, MIB1, HYCC1, KAT6A, HLCS, ZNF775, CADM4, EPHB4, CCM2,
DSTYK, FJX1, JPH1, CSRNP2, PIGQ, NHLRC4, OPN1MW3, ALYREF, YBX2, IGDCC4, TMEM11, NUCKS1, ZNF521, PPP1R3G, SMCO4, SORCS2, ADAMTS18, ENTPD4, TM9SF3, HP1BP3, SDK2, RABL6, BACH2, POLR2L, EFNB2,
NINL, GFPT1, FGF22, NRROS, CDC42BPB, CNIH3, CABP2, KRTAP9-7, KRTAP9-2, ODAD2, SCX, FRMPD1, TTC9B, CDKN2D, COPS7B, BOLA2B, TAF10, KRTAP9-1, FANK1, DHX32, NSMAF, SH3PXD2A, TTL, CSK, INS-IGF2,
INS, RANBP1, NEUROG3, PAWR, CATSPERD, DNPEP, ZFYVE28, SPSB3, DHTKD1, ZC3H3, AIDA, GREP1, PFN1, SORT1, MMP1, RP9, BBS9, HID1, SLC20A1, INCA1, MUC6, WDR59, WASF2, BMP2K, LSM14B,
FXYD3, COXFA4L2, ALK, TFPI2, RNF130, THAP12, GVQW3, TCF20, CHST6, KNDC1, NDUFB10, RBPMS2, GPSM1, ABRAXAS2, GOLGA8A, GINS1, ABHD12, ARRB1, PDF, HOXA13, MSL1, TP53BP2, DPF3, SYNCRIP, KCNAB3,
CIMIP2C, KANK4, TAFA5, PHKA2, CAMKV, PLEKHH1, SLC16A14, WEE2, DENND11, FHIP2A, BMP2, SYBU, AUH, MYORG, ZFAT, NADK2, PLEKHH3, ARL5A, TADA3, ALG12, MYL9, MRPS34, SOWAHC, TMEM215, USP49,
DNM1, SIX2, FAM47E-STBD1, FERMT1, FAT3, SYCP2, ASB1, PYCR1, USP39, NCS1, UBE2J2, ANPEP, PHC3, OVOL3, MSI1, SHFL, ARHGAP22, PIANP, IMPDH1, AMMECR1L, FLT1, ITGA5, TMEM253, ALX3, TRABD,
LYNX1, ABCA3, ACSS1, SERTAD3, SH3BP1, AKT3, MANSC1, IPMK, TSPYL5, NOP14, MAP2K2, PTGR1, GDPD5, TRMT61A, MOGS, ITPR2, EMC3, RAB35, TTLL10, CARD11, CDC50B, GABARAPL2, TM9SF1, CEP104, RHOD,
MAGI3, RRP1B, LPCAT3, GCH1, SLC18A2, LRPAP1, FLNA, SZRD1, GCSH, FBXW7, GAB3, TGFB1, SOCS3, GTPBP10, SLC25A25, PLA2G7, RAD17, PTF1A, GOLM1, CITED4, PLEKHD1, PPP6R1, MTLN, TDRD10, HSBP1L1,
CDKN1C, BIRC5, KY, BACE1, ANKRD63, SLC15A1, CFAP97, EGR4, LRP3, BCKDK, KIAA0319, NBPF14, PPP1CA, ZNF512B, CDK6, SGSH, KPNA4, TLCD2, KCNK17, ARHGEF40, EBF3, PHETA1, ATRNL1, DTNB, CHTF18,
PKMYT1, ZDHHC18, DCBLD2, KATNAL2, IRF6, PKN2, TDRP, XPO6, TMEM178B, CPT1C, SAMD4B, PRSS36, FYN, SRF, PAQR5, RRAS, BCL2L1, RUNX1T1, TUBB2A, ATP5ME, SF1, MCRIP2, HNRNPLL, TKT, DAPK3,
AMH, SLC39A7, NKX2-1, SLAIN2, TENT4A, WDFY3, FOXJ3, CYP4F2, CD7, ATAD3A, WHRN, RIMKLA, CKAP5, PIM3, TRMT2A, KRT17, WDR38, ADGRG6, SPATA17, RAB1B, CLSPN, PRDM4, CHORDC1, TANC2, HPS6,
TMEM187, RAI2, STAU1, IER5L, LIMD2, C1QL4, CXCL3, GPR173, DPF1, LGALS1, SPIDR, XPC, LSM3, ABCB9, GJA4, DOT1L, SELENON, MYDGF, IL18BP, EDIL3, ZNF503, PLEKHG2, ARHGAP20, CHMP4B, LETM1,
STAC2, UNC50, POLR1A, HEYL, AJAP1, GPCPD1, DZIP1L, FXYD7, ADAMTS10, ZBTB24, CIMAP1D, ELOVL2, HGFAC, TNFRSF25, SULT2B1, GUSB, SYT15B, COX20, PLD2, ADSS2, SSX2IP, SMIM32, ENAH, SGMS1, IRS4,
TMEM243, ESRP1, HSF4, NCOA5, ART5, SCMH1, CD58, PEAR1, HES4, GRIN2A, ZNF804B, HRH3, ZHX1, RETREG3, KCNH1, TENT5A, FAM53B, ARSA, BCLAF3, PUDP, PTAR1, CALHM2, LBX1, RCAN1, FAM81A,
COPRS, APOBEC3G, RHBDF1, PPP1R1A, GUCY1A2, CCDC178, FGD5, SDK1, PATZ1, METTL8, NOTUM, POLR2D, NCOA2, DUSP15, WDR43, ACTN1, PMF1-BGLAP, KIF5B, TTC3, FAM219B, KIF2A, LHFPL3, GALNTL6, FAM161B, POU5F2,
FKRP, PCID2, TMEM132C, SLC6A3, PHF7, PRDM16, WDR86, HBA1, HBA2, EBPL, ALDH2, CEBPA, KRTAP5-2, COLEC12, DOK4, SEPTIN6, GFUS, FRMD4B, PTH2, RIMS2, SOCS6, DGKQ, DYNLT1, SNRK, ZDHHC17,
PREX1, OPRK1, RFTN1, ANO9, GAS2L2, COX6A2, MAD2L2, PSMD11, PSMD13, SIRT3, AMDHD1, LAMA4, PRKAA1, SNX33, RNF103, GREB1, SKIL, PI4KA, DOP1B, SLC12A8, REV1, ELOVL7, DOK2, NDST2, CLUL1,
NRG2, NINJ1, UNC79, BTBD7, GFPT2, ASB6, PGAM4, SLC2A6, ARHGDIA, TSR3, ZNF853, CDPF1, OTOA, MLXIPL, EHD1, LRP6, ATP8A1, MPO, ZNF707, NPIPA3, LY6D, MLLT1, PYCARD, TMSB15C, EPB41L4A,
ZBTB17, MNT, ACE, YPEL1, SERTAD1, SPTSSA, RHBDF2, MMP28, TMEM177, RPL7, PHLDA1, LBHD2, KREMEN1, PDIK1L, SLC4A10, RNF227, TRIM7, ZDHHC24, QRICH1, XPO1, ANXA5, MMS19, HCST, MCUR1, RGS11,
KLK6, TLE1, UBE2R2, CUTA, RTKN, MAP3K14, ITSN2, TMEM185A, TET3, BTG3, ALG1, FAM53A, RAB23, UCK1, TONSL, ADAM19, CCZ1B, WRAP73, TCEA1, CCNK, ABCC8, INPPL1, DNAJC27, SCN5A, GRIFIN,
COL1A1, GRB2, ZFP92, HNRNPF, SLC2A3, BEND6, IL6ST-DT, EP300, PDLIM3, PVALEF, MAN2B2, KCNIP2, COL25A1, ABTB1, SGPP1, MTRR, XPO4, ULK3, PACSIN1, PKDREJ, SNAI1, GMPPA, NAA10, KIAA1614, ELMO1,
RPL17-C18orf32, MEGF9, ILKAP, TMEM238, PNKP, OAZ2, CD47, LRRC34, LRRIQ4, STK4, FZR1, RELL1, FAM131A, PLLP, SORL1, PODXL2, RNF141, ALKBH2, KIZ, COX6B2, PPAN-P2RY11, CIZ1, ADM5, QRICH2, OGFRL1,
ADAMTS14, SLC1A5, HSD17B4, STMN1, GPM6B, FOXI3, SLC38A2, ZNF148, PTGIS, ADGRG2, SAE1, IFT46, NME3, PHRF1, RELB, SPNS1, CYB5A, PSTPIP2, DIAPH1, OTULINL, NBPF11, CCDC142, SLC17A5, FOSL2, QKI,
E2F2, EPPK1, RARRES2, PIP5KL1, WDR47, MXD3, XKR7, ARHGEF11, PRR14L, WASF1, CDC40, ADAM33, CMC4, OSTM1, LGALS12, UBL3, NUP98, PGAP2, NR2E1, CEP76, SNX30, NPTX1, ANKRD9, NUDT1, MRM2,
SLC45A3, PCBP3, STK10, EPHB2, CACFD1, SNTA1, PCBD1, MAPK11, CCSAP, MTMR7, APLN, TBX2, EDEM3, LRRC45, GJA3, NECAB3, ADAM10, PIGX, CFAP45, MKX, GPR17, KRTAP9-9, KRTAP9-4, B3GALT1, DIPK1C,
CSTB, KRTAP9-8, RSKR, TLE6, TTC9, CRTC3, RASGEF1A, FOXP1, EIF4G3, C1QTNF12, ING5, KLHL5, MRPS2, ARFRP1, ELOB, MYO19, GBX1, TAF4, FBXO32, MATCAP2, PARP6, OAT, NR2C2, HOMER3, STX6,
THAP8, WDR62, RAB3IP, CRLS1, LPAR2, FIGNL2, PAQR7, FOXC1, CLCN7, ADAMTS17, MYO5C, BRD9, TRIP13, ARID3B, CENPB, ZNF232, CDON, GGNBP2, CLPB, BAG5, TAGLN2, RIMBP3C, RIMBP3, LFNG, KRT9,
ARFGEF2, ENOX1, H6PD, ZNF629, PEX10, MBD1, PCIF1, GLB1L2, NAA50, ATP6V1A, PAIP1, YWHAG, RAMP3, HRURF, STXBP6, ZFP36L2, TMEM132D, ST6GALNAC2, COL13A1, KRTAP9-6, BAG1, MTCL1, BTC, CACNG8, SLC7A4,
WASL, GPT, ARHGAP17, QSER1, CACNA1G, SPRY4, CENPVL3, NUDT16L1, PLEKHG4B, PRSS8, SYT6, TUB, GATA5, CRELD2, NT5C3A, LLGL1, HNRNPD, SP5, NOTCH3, GIPC3, NHEJ1, EVA1B, LENG9, UROS, BCCIP,
TCIRG1, STK32C, AP3M2, KRT78, NPM2, AKAP10, GATAD2A, MYCBPAP, RNF122, UBE2O, AANAT, SLC35E2B, DEGS2, ADCY2, RGMA, RAB25, RRP9, PARP3, DNAJC21, SHISAL2A, USP13, SRCIN1, CIAO1, NELL1, NIT1,
PFDN2, SPIB, MYOD1, INO80, EIF4G2, PCDHA4, WAS, TERT, PPM1F, CD300C, CTAG1A, PGM3, IL12RB1, TLE3, UNC13A, CTAG2, PPP1R3C, TMEM150A, EEF1AKMT2, DTNBP1, FBXO31, RASEF, MMACHC, TMEM44, CAMK2N1,
SMURF1, SLC25A21, NXN, ATXN7L1, DDX28, AXIN2, COMTD1, RBM47, RIC8A, FBXO41, TOX2, USP42, MMP24, FLOT1, ZNF385B, PRIMA1, BCL2, PTPN9, B4GALT1, NCKIPSD, PLEKHG6, KIAA0753, TXNDC17, PTK2, ABLIM1,
AQP11, SOX18, CLEC14A, TBK1, PDCD7, MRPL40, IPPK, NKX1-1, ADAMTS5, SOX21, MEGF10, IQGAP2, PPP4R3A, NUDT18, SSH1, SVIL, ELAPOR2, CCDC87, CAPZB, SACK1C, PUM1, PRDM5, JAG1, ZC3H18, MAPKAPK2,
CEND1, FGF19, BORCS6, NUAK2, LLGL2, EN2, PALM, DGCR6L, XKR6, ANO8, DLX6, ITGA8, LRRC73, STIM2, PADI2, OBSL1, SLC49A3, SPNS2, SERINC5, AAGAB, APCDD1, FBF1, MRPS26, KLF10, FOXA3,
FBXL14, SAXO3, SUSD1, OCA2, CHD1, NPHP3, TRIM65, ALKAL2, CHRND, TTC34, CCS, PHOSPHO1, GPR39, PPM1K, HIVEP3, ZNF420, FOXO3, HOXD10, TMEM35B, SLC16A2, TIPE1, FBXL20, RGPD8, PRKCSH, POLR3E
